SSU72
Homo sapiens, miEAA, miRTarBase mature

microRNAs (81):
hsa-miR-939-5p hsa-miR-940 hsa-miR-548az-5p hsa-miR-4476 hsa-miR-3148 hsa-miR-605-3p hsa-miR-6876-5p hsa-miR-6127 hsa-miR-4756-5p hsa-miR-6768-5p hsa-miR-1252-5p hsa-miR-6133 hsa-miR-6797-5p hsa-miR-6808-5p hsa-miR-6715b-5p hsa-miR-107 hsa-miR-548ac hsa-miR-548z hsa-miR-155-5p hsa-miR-548d-3p hsa-miR-548x-3p hsa-miR-1538 hsa-miR-6893-5p hsa-miR-4796-3p hsa-miR-6129
hsa-miR-16-5p hsa-miR-548aj-3p hsa-miR-548ae-3p hsa-miR-195-5p hsa-miR-3150a-3p hsa-miR-873-5p hsa-miR-6785-5p hsa-miR-6124 hsa-miR-548j-3p hsa-miR-5196-5p hsa-miR-491-5p hsa-miR-548ah-3p hsa-miR-3175 hsa-miR-765 hsa-miR-15b-5p hsa-miR-4779 hsa-miR-6786-5p hsa-miR-1249-5p hsa-miR-3714 hsa-miR-4533 hsa-miR-513b-3p hsa-miR-7-5p hsa-miR-4728-5p hsa-miR-9500 hsa-miR-4747-5p
hsa-miR-548bb-3p hsa-miR-548t-5p hsa-miR-4739 hsa-miR-7106-5p hsa-miR-548h-3p hsa-miR-6130 hsa-miR-548aq-3p hsa-miR-6825-5p hsa-miR-6883-5p hsa-miR-548n hsa-miR-92a-2-5p hsa-miR-103a-3p hsa-miR-6763-5p hsa-miR-15a-5p hsa-miR-548am-3p hsa-miR-497-5p hsa-miR-5582-5p hsa-miR-149-3p hsa-miR-7-2-3p hsa-miR-7-1-3p hsa-miR-424-5p hsa-miR-6838-5p hsa-miR-4745-3p hsa-miR-1321 hsa-miR-4783-3p
hsa-miR-1343-5p hsa-miR-651-3p hsa-miR-548l hsa-miR-4269 hsa-miR-2277-3p hsa-miR-4510
